Organism: Homo sapiens
Source: Harmonizome dataset DGIdb Drug Targets 2026
Set type: drug
Association: protein-drug associations by data aggregation and curation
Measurement: association by data aggregation

Genes (10):
SCN7A SCN11A SCN3A SCN4A SCN2A SCN8A SCN1A SCN10A SCN9A SCN5A

Set: QUINIDINE POLYGALACTURONATE
Link: https://dgidb.org/results?searchType=drug&searchTerms=QUINIDINE POLYGALACTURONATE
